PD217676
Homo sapiens, Probes & Drugs

Targets (6):
- AKR1C3 (aldo-keto reductase family 1 member C3): biochemical pActivity 5.42
- ALDH1A1 (aldehyde dehydrogenase 1 family member A1): biochemical pActivity 5.1
- HPGD (15-hydroxyprostaglandin dehydrogenase): biochemical pActivity 4.8
- HTT (huntingtin): biochemical pActivity 6.45
- LMNA (lamin A/C): biochemical pActivity 4.9
- RORC (RAR related orphan receptor C): biochemical pActivity 4.7
